# monocarboxylic acid biosynthetic process

Organism: Rattus norvegicus
Source: Gene Ontology annotations
Aspect: biological process
Evidence codes: IEA electronic annotation

The chemical reactions and pathways resulting in the formation of monocarboxylic acids, any organic acid containing one carboxyl (-COOH) group.

Genes annotated directly (3):
- AABR07054614.1: involved in, IEA
- Cyp8b1 (cytochrome P450 family 8 subfamily B member 1): involved in, IEA
- Ptgis (prostaglandin I2 synthase): involved in, IEA

Further genes annotated to more specific terms (164):
Amacr, Kyat3, Aldh1a1, Elovl5, Pfkfb1, Agxt, Mif, Acox2, Ptges2, Myo5a, Tecr, Pla2g1b, Shmt2, Abhd1, Pck2, ENSRNOG00000063421, Scd, Acsm3, Akr1d1, Sphk1, Pkm, Gstm1, Cyp39a1, Mthfd1l, Dhrs3,
Acaca, Cyp1a1, Hacd1, Aldh8a1, Gstm4, Alox12, Sco1, Tbxas1, Fads3, Aloxe3, Rdh10, Sds, Oxsm, Gstm2, Pnpla8, Ltc4s, Hacd3, Acsl4, Alox5, Alox12b, Cyp27a1, Park7, Gstm7, Lipg, Me3,
Akr1c8, Sigmar1, Pnlip, Lipc, Hsd17b4, Fads2b, Hsd17b10, ENSRNOG00000070521, Elovl4, Aldh1a7, Fads2, Acaa1b, Armc5, Acss1, Bdkrb1, Abhd3, Ins2, Acsm1, Alox15b, Kmo, Hsd17b8, Asah2, Hacd4, Acox1, Aldh1a2,
Acsbg3, Abhd2, Errfi1, Hpgds, Aldh1a3, Acot7, Ptges3l1, Acaa1a, Pecr, Fads1, Scd4, Acsf3, Tmem135, Cthrc1, Ndufab1, Gamt, Acsl1, Scd2, Hsd17b12, Acsl3, Elovl1, Ptges3, Acacb, Slc27a2, Aox1,
Elovl6, Dhrs9, Gatm, ENSRNOG00000069013, Pnliprp2, Hacd2, Gstp1, Pla2g4a, Pnliprp1, Srr, Fabp1, Acss2, Ptgds, Cyp7a1, Cbr4, Decr2, Rbp1, Ido1, Per2, Elovl7, Plp1, Pkml1, Acsm5, Fasn, Acsm4,
Ptgs2, Scp2, Pla2g4f, Abcd1, Abcd3, Ptges3l, Prxl2b, Mcat, Pklr, Baat, Mthfd2, Acsbg1, Acot8, Ptgs1, Qki, Mlycd, Acsbg2, Pla2g10, Ehhadh, Acly, Elovl3, Hoga1, Elovl2, Daglb, Lias,
Olah, Scd3, Tecrl, Star, Lpl, Cd74, Ptges, Abcd2, Pex2, Cyp7b1, Slc27a5, Hnf1a, Alox15, Acsm2

Identifier: GO:0072330
Synonyms: monocarboxylic acid anabolism; monocarboxylic acid biosynthesis; monocarboxylic acid formation; monocarboxylic acid synthesis
Parent terms: is a monocarboxylic acid metabolic process; is a carboxylic acid biosynthetic process
Child terms with annotated genes: retinoic acid biosynthetic process (11); creatine biosynthetic process (2); fatty acid biosynthetic process (118); bile acid biosynthetic process (17); formate biosynthetic process (3); lactate biosynthetic process (4); acetate biosynthetic process (2); kynurenic acid biosynthetic process (3); pyruvate biosynthetic process (11); glycolate biosynthetic process (2)
